# phosphoribosylformylglycinamidine cyclo-ligase activity

Organism: Arabidopsis thaliana
Source: Gene Ontology annotations
Aspect: molecular function
Evidence codes: IBA biological aspect of ancestor; IEA electronic annotation

Catalysis of the reaction: 2-(formamido)-N(1)-(5-phospho-D-ribosyl)acetamidine + ATP = 5-amino-1-(5-phospho-D-ribosyl)imidazole + ADP + 2 H+ + phosphate.

Genes annotated directly (1):
- PUR5 (phosphoribosylformylglycinamidine cyclo-ligase, chloroplast / phosphoribosyl-aminoimidazole synthetase / AIR synthase (PUR5)): enables, IEA; IBA

Identifier: GO:0004641
Parent terms: is a cyclo-ligase activity
